hydrolethalus syndrome
Mus musculus, Rat Genome Database disease ontology annotations

A syndrome characterized by multiple fetal developmental defects including polydactyly and central nervous system malformations that results from a single amino acid mutation of D211G of the HYLS1 gene which plays a central role in cilia formation.

Identifier: DOID:0050779
Synonyms: Salonen-Herva-Norio syndrome
Parent terms: is a autosomal recessive disease; is a hydrocephalus; is a polydactyly; is a congenital heart disease; is a syndrome; is a Congenital Hand Deformities
Child terms with annotated genes: hydrolethalus syndrome 1 (2); hydrolethalus syndrome 2 (1)
Evidence codes: IAGP association of genotype and phenotype; ISO sequence orthology

Genes annotated directly (1):
- Kif7 (kinesin family member 7): IAGP from MouseDO; ISO from CTD PMID:21552264

Further genes annotated to more specific terms (1):
- Hyls1 (HYLS1, centriolar and ciliogenesis associated)
